Short face
Homo sapiens, DisGeNET, all sources

UMLS: C4023457
Class: Anatomical Abnormality

Score 0.1 to 0.3 (6):
RUNX2, TCOF1, UBB, POLR1C, POLR1D, GRHL3
